GO term: gastric inhibitory polypeptide receptor binding
Species: Macaca mulatta
Database: Gene Ontology annotations
Description: Binding to a gastric inhibitory polypeptide receptor.
Identifier: GO:0031767
Parent terms: is a G protein-coupled receptor binding
Aspect: molecular function
Evidence codes: IEA electronic annotation

Genes annotated directly (1):
- GIP (gastric inhibitory polypeptide): enables, IEA
